# JNJ-64264681

Organism: Homo sapiens
Source: DGIdb

Targets (4):
- BLK (BLK proto-oncogene, Src family tyrosine kinase): inhibitor; GuideToPharmacology
- BMX (BMX non-receptor tyrosine kinase): inhibitor; GuideToPharmacology
- BTK (Bruton tyrosine kinase): inhibitor; GuideToPharmacology
- TEC (tec protein tyrosine kinase): inhibitor; GuideToPharmacology
